RPE reprogramming, dataset: 07601ec713b162da8f4cba85d5cd0277
Homo sapiens, Enrichr library Enrichr Users Contributed Lists 2020

Set type: gene lists contributed by users
Resource: https://maayanlab.cloud/Enrichr

Genes (97):
- STX17 (syntaxin 17)
- RBFOX2 (RNA binding fox-1 homolog 2)
- CD34 (CD34 molecule)
- DIPK2B (divergent protein kinase domain 2B)
- FAM124A (family with sequence similarity 124 member A)
- ORC6 (origin recognition complex subunit 6)
- PCNT (pericentrin)
- PRRX2 (paired related homeobox 2)
- PLA2G7 (phospholipase A2 group VII)
- PRMT7 (protein arginine methyltransferase 7)
- CDH5 (cadherin 5)
- PCNA (proliferating cell nuclear antigen)
- MITF (melanocyte inducing transcription factor)
- EOGT (EGF domain specific O-linked N-acetylglucosamine transferase)
- HIC1 (HIC ZBTB transcriptional repressor 1)
- COLEC12 (collectin subfamily member 12)
- AKR1D1 (aldo-keto reductase family 1 member D1)
- KDR (kinase insert domain receptor)
- SERPINE3 (serpin family E member 3)
- EMILIN3 (elastin microfibril interfacer 3)
- MCM4 (minichromosome maintenance complex component 4)
- PLCG1 (phospholipase C gamma 1)
- FLI1 (Fli-1 proto-oncogene, ETS transcription factor)
- DBF4 (DBF4-CDC7 kinase regulatory subunit)
- MC1R (melanocortin 1 receptor)
- HMOX1 (heme oxygenase 1)
- AFAP1L1 (actin filament associated protein 1 like 1)
- DCTD (dCMP deaminase)
- CYTL1 (cytokine like 1)
- ETS1 (ETS proto-oncogene 1, transcription factor)
- E2F1 (E2F transcription factor 1)
- FAM43A (family with sequence similarity 43 member A)
- PALD1 (phosphatase domain containing paladin 1)
- REEP1 (receptor accessory protein 1)
- EPS8 (EGFR pathway substrate 8, signaling adaptor)
- IRX1 (iroquois homeobox 1)
- ADRA2A (adrenoceptor alpha 2A)
- BEND3 (BEN domain containing 3)
- HEY1 (hes related family bHLH transcription factor with YRPW motif 1)
- UAP1 (UDP-N-acetylglucosamine pyrophosphorylase 1)
- SLC39A8 (solute carrier family 39 member 8)
- SEMA3G (semaphorin 3G)
- NUDT15 (nudix hydrolase 15)
- TIMP3 (TIMP metallopeptidase inhibitor 3)
- MBOAT1 (membrane bound glycerophospholipid O-acyltransferase 1)
- SIX3 (SIX homeobox 3)
- RIC3 (RIC3 acetylcholine receptor chaperone)
- SLC4A4 (solute carrier family 4 member 4)
- FDFT1 (farnesyl-diphosphate farnesyltransferase 1)
- ID1 (inhibitor of DNA binding 1)
- CDK6 (cyclin dependent kinase 6)
- COL1A1 (collagen type I alpha 1 chain)
- CDCA7L (cell division cycle associated 7 like)
- FN1 (fibronectin 1)
- FANCF (FA complementation group F)
- COL4A1 (collagen type IV alpha 1 chain)
- FBLIM1 (filamin binding LIM protein 1)
- EDARADD (EDAR associated via death domain)
- CKB (creatine kinase B)
- EDNRA (endothelin receptor type A)
- DCN (decorin)
- KRT24 (keratin 24)
- SMTN (smoothelin)
- CD248 (CD248 molecule)
- DACH1 (dachshund family transcription factor 1)
- GINS1 (GINS complex subunit 1)
- NBL1 (NBL1, DAN family BMP antagonist)
- SLBP (stem-loop histone mRNA binding protein)
- FOXC2 (forkhead box C2)
- SOX18 (SRY-box transcription factor 18)
- NMB (neuromedin B)
- BRCA2 (BRCA2 DNA repair associated)
- DGUOK (deoxyguanosine kinase)
- SNAI1 (snail family transcriptional repressor 1)
- KANK4 (KN motif and ankyrin repeat domains 4)
- WDR76 (WD repeat domain 76)
- TMEM26 (transmembrane protein 26)
- PODXL (podocalyxin like)
- RGS10 (regulator of G protein signaling 10)
- SPACDR (sperm acrosome developmental regulator)
- RARRES1 (retinoic acid receptor responder 1)
- MSH6 (mutS homolog 6)
- MCC (MCC regulator of Wnt signaling pathway)
- RAD54L (RAD54 like)
- MCM2 (minichromosome maintenance complex component 2)
- FBLN2 (fibulin 2)
- MCM5 (minichromosome maintenance complex component 5)
- RRM2 (ribonucleotide reductase regulatory subunit M2)
- HSPA5 (heat shock protein family A (Hsp70) member 5)
- MICOS10-NBL1 (MICOS10-NBL1 readthrough)
- HELLS (helicase, lymphoid specific)
- CRIP1 (cysteine rich protein 1)
- MCPH1 (microcephalin 1)
- LPL (lipoprotein lipase)
- LFNG (LFNG O-fucosylpeptide 3-beta-N-acetylglucosaminyltransferase)
- PITX1 (paired like homeodomain 1)
- GJC2 (gap junction protein gamma 2)
